# Li Fraumeni syndrome

Organism: Homo sapiens
Source: Enrichr library Rare Diseases AutoRIF ARCHS4 Predictions
Set type: genes associated with a disease
Resource: https://amp.pharm.mssm.edu/geneshot/

Genes (200):
CDC6, SND1, PARP1, AHCTF1, DIDO1, KIF23, SFPQ, CCAR2, ACIN1, KIFC1, LARP1, CNOT1, BUB1B, INCENP, G3BP1, TRRAP, MKI67, GATAD2A, EIF4G1, KHSRP, XPOT, SMG5, PRKDC, LMNB2, FANCI,
MCM5, CDC25A, TPX2, ANKRD52, POLA1, POLE, GTF3C1, ASCC3, RCC1, CCNF, TM9SF3, SERBP1, NUP153, AHCY, CCT5, SMPD4, PTPN11, HNRNPF, MCM3, IARS1, NOP14, EIF4B, RAD23B, KDM5C, NAA50,
UBA2, PTBP1, SF3B3, TFDP1, TRIP12, MLEC, DDB1, CKAP5, IARS2, TOP2A, SENP3, UGGT1, NCAPD3, SUPT16H, BLTP2, CAPRIN1, NONO, UPF1, U2AF2, CHD4, CALR, JPT2, FOXM1, ILF3, SPAG5,
TRAF7, NUP188, DHX15, KDM3B, HSPA9, SMC4, XRCC5, VARS1, SEC61A1, GCN1, SRSF1, KPNB1, SLC39A7, EXO1, GANAB, SUPT6H, PLCB3, ATAD2, SLC1A5, HNRNPUL1, SYNCRIP, RCC2, NCAPG2, NSUN2, EIF3B,
ARHGAP11A, ZDHHC5, TMPO, IPO7, MDN1, ACLY, E2F1, ETF1, LRRC59, SMARCD2, PRPF19, MYBBP1A, ALYREF, FUBP3, ASPM, NUP205, UBR5, PLK4, PIP5K1A, PRRC2A, NOP9, IQGAP3, NCAPG, NEMP1, ICMT,
HNRNPU, NUP98, RBM12, CAD, SMARCD1, TRIM28, PRPF8, ANAPC1, MTOR, CCNA2, SMC1A, TOPBP1, KIF20A, SNRNP200, TICRR, LONP1, IPO5, XPO1, CCT3, DHX37, PAICS, ABL1, CSE1L, MCM3AP, KIF11,
HNRNPAB, SLC7A1, WDR5, HSPD1, TASOR2, MCM2, DHX9, HNRNPL, HCFC1, RACGAP1, NUFIP2, NDC1, CDCA5, NACC1, KIF4A, HASPIN, HDLBP, MYBL2, PES1, MCM7, CANX, HUWE1, BUB1, SSRP1, CLTC,
DDX42, UBE3C, EIF3A, UBTF, ECT2, YBX1, STIP1, LMNB1, HDGF, MCM4, KIF2C, LRPPRC, NCAPD2, NSD2, TCF20, RFWD3, DDX21, ESPL1, PRC1, IPO4, UBR4, PANK3, NSD1, EEF2, HEATR1
